positive regulation of flagellated sperm motility
Sus scrofa, Gene Ontology annotations

Any process that activates or increases the frequency, rate or extent of flagellated sperm motility.

Identifier: GO:1902093
Parent terms: is a positive regulation of cilium movement; is a regulation of flagellated sperm motility; is a positive regulation of cilium-dependent cell motility; is a positive regulation of reproductive process
Regulates: positively regulates flagellated sperm motility
Child terms with annotated genes: positive regulation of flagellated sperm motility involved in capacitation (3)
Aspect: biological process
Evidence codes: IBA biological aspect of ancestor; IEA electronic annotation; ISS sequence or structural similarity

Genes annotated directly (3):
- ADAM7 (ADAM metallopeptidase domain 7): involved in, IEA
- PRDM14 (PR/SET domain 14): involved in, IEA
- RNASE10 (ribonuclease A family member 10 (inactive)): involved in, ISS

Genes annotated directly: involved in, IBA; IEA (4):
- TACR3 (tachykinin receptor 3)
- TACR1 (tachykinin receptor 1)
- TACR2 (tachykinin receptor 2)
- CFAP69 (cilia and flagella associated protein 69)

Further genes annotated to more specific terms (3):
DEFB4A, IQCF1, CCR6
